VA10(WBbt:0004649)
Caenorhabditis elegans, WormEnrichr library Anatomic Associations WormBase 2018

Set type: genes associated with an anatomical structure

Genes (9):
- ace-2 (Carboxylic ester hydrolase)
- bnc-1 (Basonuclin zinc finger protein homolog)
- cfi-1 (AT-rich interactive domain-containing protein cfi-1)
- cho-1 (High-affinity choline transporter 1)
- dbl-1 (Protein dbl-1)
- del-1 (Amiloride-sensitive sodium channel subunit alpha;Degenerin del-1)
- pag-3 (Zinc finger protein GFI1 homolog pag-3)
- unc-17 (Vesicular acetylcholine transporter unc-17)
- unc-6 (Netrin unc-6)
